Disease: autosomal recessive intellectual developmental disorder 51
Species: Homo sapiens
Database: Rat Genome Database disease ontology annotations
Description: An autosomal recessive intellectual developmental disorder that has material basis in homozygous mutation in the HNMT gene on chromosome 2q22.
Identifier: DOID:0081214
Synonyms: INTELLECTUAL DISABILITY, AUTOSOMAL RECESSIVE 51; Mental Retardation, Autosomal Recessive 51; MRT51
Parent terms: is a autosomal recessive intellectual developmental disorder
Evidence codes: IAGP association of genotype and phenotype

Genes annotated directly (1):
- HNMT (histamine N-methyltransferase): IAGP from ClinVar; IAGP from OMIM
